nucleoplasm
Candidozyma auris, Gene Ontology annotations

That part of the nuclear content other than the chromosomes or the nucleolus.

Identifier: GO:0005654
Parent terms: is a cellular anatomical structure; part of nuclear lumen
Child terms with annotated genes: histone deacetylase complex (8); transcription elongation factor complex (1); nuclear body (5); histone methyltransferase complex (1); nuclear DNA-directed RNA polymerase complex (7)
Aspect: cellular component
Evidence codes: IEA electronic annotation

Genes annotated directly: located in, IEA (14):
B9J08_003915, B9J08_001109, B9J08_001868, B9J08_002337, B9J08_000733, B9J08_003856, B9J08_004529, B9J08_001282, B9J08_001453, B9J08_001675, B9J08_005241, B9J08_001735, B9J08_003876, B9J08_002253

Further genes annotated to more specific terms (17):
- B9J08_000171
- B9J08_000752
- B9J08_001149
- B9J08_002369
- B9J08_002850
- B9J08_003996
- B9J08_004747
- B9J08_005271
- B9J08_005401
- CJI97_000142
- CJI97_001179
- CJI97_001466
- CJI97_001655
- CJI97_002434
- CJI97_003487
- CJI97_003999
- CJI97_005318
